Organism: Homo sapiens
Source: GenCC gene-disease validity submissions

Genes (1):
- MEF2C (myocyte enhancer factor 2C): moderate (autosomal dominant, Ambry Genetics); definitive (autosomal dominant, Ambry Genetics); strong (autosomal dominant, Labcorp Genetics (formerly Invitae)) PMID:20513142 PMID:23001426; definitive (autosomal dominant, G2P) PMID:19592390 PMID:20513142

Disease: neurodevelopmental disorder with hypotonia, stereotypic hand movements, and impaired language
Identifier: MONDO:0013266
